GO term: protein serine/threonine phosphatase activity
Species: Sus scrofa
Database: Gene Ontology annotations
Description: Catalysis of the reaction: protein serine phosphate + H2O = protein serine + phosphate, and protein threonine phosphate + H2O = protein threonine + phosphate.
Identifier: GO:0004722
Synonyms: serine/threonine specific protein phosphatase activity
Parent terms: is a phosphoprotein phosphatase activity
Child terms with annotated genes: calcium-dependent protein serine/threonine phosphatase activity (4); [pyruvate dehydrogenase (acetyl-transferring)]-phosphatase activity (2); RNA polymerase II CTD heptapeptide repeat phosphatase activity (14); myosin phosphatase activity (1); MAP kinase serine/threonine phosphatase activity (2)
Aspect: molecular function
Evidence codes: IBA biological aspect of ancestor; IEA electronic annotation; ISS sequence or structural similarity

Genes annotated directly (4):
- DUSP29 (dual specificity phosphatase 29): enables, IEA; ISS
- PPM1F (protein phosphatase, Mg2+/Mn2+ dependent 1F): enables, IEA; ISS; IBA
- PPP2CA (protein phosphatase 2 catalytic subunit alpha): enables, IEA; ISS; IBA
- PPP2CB (protein phosphatase 2 catalytic subunit beta): enables, IEA; IBA; ISS

Genes annotated directly: enables, IEA; IBA (23):
- PPM1D (protein phosphatase, Mg2+/Mn2+ dependent 1D)
- PPEF2 (protein phosphatase with EF-hand domain 2)
- TAB1 (TGF-beta activated kinase 1 (MAP3K7) binding protein 1)
- CTDNEP1 (CTD nuclear envelope phosphatase 1)
- PPM1K (protein phosphatase, Mg2+/Mn2+ dependent 1K)
- PPM1L (protein phosphatase, Mg2+/Mn2+ dependent 1L)
- PPP5C (protein phosphatase 5 catalytic subunit)
- PPM1A (protein phosphatase, Mg2+/Mn2+ dependent 1A)
- PPM1J (protein phosphatase, Mg2+/Mn2+ dependent 1J)
- ILKAP (ILK associated serine/threonine phosphatase)
- PPM1G (protein phosphatase, Mg2+/Mn2+ dependent 1G)
- PPM1H (protein phosphatase, Mg2+/Mn2+ dependent 1H)
- PPP6C (protein phosphatase 6 catalytic subunit)
- PGAM5 (PGAM family member 5, mitochondrial serine/threonine protein phosphatase)
- PPTC7 (protein phosphatase targeting COQ7)
- PPM1M (protein phosphatase, Mg2+/Mn2+ dependent 1M)
- CDC14B (cell division cycle 14B)
- PHLPP1 (PH domain and leucine rich repeat protein phosphatase 1)
- PP2D1 (protein phosphatase 2C like domain containing 1)
- PPM1B (protein phosphatase, Mg2+/Mn2+ dependent 1B)
- PPP1CB (protein phosphatase 1 catalytic subunit beta)
- PPM1N (protein phosphatase, Mg2+/Mn2+ dependent 1N (putative))
- PPM1E (protein phosphatase, Mg2+/Mn2+ dependent 1E)

Genes annotated directly: enables, IEA (60):
- A0A286ZWC1
- A0A4X1STL2
- A0A4X1VCV5
- A0A8W4FAN2
- BCKDK (branched chain keto acid dehydrogenase kinase)
- CDC14A (cell division cycle 14A)
- CDKN3 (cyclin dependent kinase inhibitor 3)
- CTDP1 (CTD phosphatase subunit 1)
- CTDSP1 (CTD small phosphatase 1)
- CTDSP2 (CTD small phosphatase 2)
- CTDSPL (CTD small phosphatase like)
- CTDSPL2 (CTD small phosphatase like 2)
- DUSP1 (dual specificity phosphatase 1)
- DUSP10 (dual specificity phosphatase 10)
- DUSP12 (dual specificity phosphatase 12)
- DUSP13B (dual specificity phosphatase 13B)
- DUSP14 (dual specificity phosphatase 14)
- DUSP15 (dual specificity phosphatase 15)
- DUSP18 (dual specificity phosphatase 18)
- DUSP19 (dual specificity phosphatase 19)
- DUSP2 (dual specificity phosphatase 2)
- DUSP22 (dual specificity phosphatase 22)
- DUSP23 (dual specificity phosphatase 23)
- DUSP26 (dual specificity phosphatase 26)
- DUSP28 (dual specificity phosphatase 28)
- DUSP3 (dual specificity phosphatase 3)
- DUSP4 (dual specificity phosphatase 4)
- DUSP5 (dual specificity phosphatase 5)
- DUSP6 (dual specificity phosphatase 6)
- DUSP8 (dual specificity phosphatase 8)
- DUSP9 (dual specificity phosphatase 9)
- EPM2A (EPM2A glucan phosphatase, laforin)
- F1RF63
- F1RF65
- F1RWZ8
- LCK (LCK proto-oncogene, Src family tyrosine kinase)
- MTMR3 (myotubularin related protein 3)
- MTMR4 (myotubularin related protein 4)
- PDP1 (pyruvate dehydrogenase phosphatase catalytic subunit 1)
- PDP2 (pyruvate dehydrogenase phosphatase catalytic subunit 2)
- PDXP (pyridoxal phosphatase)
- PHLPP2 (PH domain and leucine rich repeat protein phosphatase 2)
- POC1A (POC1 centriolar protein A)
- PPEF1 (protein phosphatase with EF-hand domain 1)
- PPP1CA (protein phosphatase 1 catalytic subunit alpha)
- PPP1CC (protein phosphatase 1 catalytic subunit gamma)
- PPP3CA (protein phosphatase 3 catalytic subunit alpha)
- PPP3CB (protein phosphatase 3 catalytic subunit beta)
- PPP3CC (protein phosphatase 3 catalytic subunit gamma)
- PPP4C (protein phosphatase 4 catalytic subunit)
- PTEN (phosphatase and tensin homolog)
- PTPMT1 (protein tyrosine phosphatase mitochondrial 1)
- RIPK1 (receptor interacting serine/threonine kinase 1)
- RPAP2 (RNA polymerase II associated protein 2)
- SSH1 (slingshot protein phosphatase 1)
- SSH2 (slingshot protein phosphatase 2)
- SSH3 (slingshot protein phosphatase 3)
- SSU72 (SSU72 homolog, RNA polymerase II CTD phosphatase)
- TIMM50 (translocase of inner mitochondrial membrane 50)
- UBLCP1 (ubiquitin like domain containing CTD phosphatase 1)

Further genes annotated to more specific terms (3):
RPRD1A PPA1 RPRD1B
